arginine-tRNA ligase activity
Drosophila melanogaster, Gene Ontology annotations

Catalysis of the reaction: ATP + L-arginine + tRNA(Arg) = AMP + diphosphate + L-arginyl-tRNA(Arg).

Identifier: GO:0004814
Synonyms: arginyl-tRNA synthetase activity
Parent terms: is a aminoacyl-tRNA ligase activity
Aspect: molecular function
Evidence codes: IBA biological aspect of ancestor; IEA electronic annotation; ISS sequence or structural similarity; TAS traceable author statement

Genes annotated directly (3):
- ArgRS (Arginyl-tRNA synthetase): enables, TAS PMID:26761199; IEA; ISS; IBA
- ArgRS-m (Arginyl-tRNA synthetase, mitochondrial): enables, TAS PMID:26761199; IEA; IBA
- CG8097 (uncharacterized protein): enables, IEA
